Organism: Homo sapiens
Source: Harmonizome dataset COSMIC Cell Line Gene Mutation Profiles
Set type: cell line
Association: gene-cell line associations by mutation of gene in cell line
Measurement: gene mutation by data aggregation

Genes (291):
NFRKB, IRF2BP2, MSH5, SAAL1, AKAP6, ZCCHC12, CEP104, GIMAP5, CCDC12, JMJD1C, TSPEAR, PATJ, STK11IP, CYP2A13, PRKAG3, SIGLEC6, MIPOL1, SCAP, TBC1D3P2, TAS2R9, BMS1, MSH4, ROBO2, TMPRSS9, FBXL19,
AP3D1, TBC1D10C, SLC6A18, COQ2, TUBB1, BMP1, SIRAL2, IL12RB1, TEKT1, NF1, ANKRD6, GPAT2, CLIP1, H1-2, FBN3, DSG3, USP20, SYT14, KLHL13, CCNJL, LRP5L, FASN, ANKRD35, SPTB, CYP4X1,
PLIN4, KIR3DX1, ENTREP1, PALS1, IL2RA, HS6ST2, UCN3, PGC, MXRA5, DIXDC1, MYO9B, BMPER, HNRNPK, CRIPAK, E2F8, FAT2, ANKRD36C, SRSF10, CIMIP2A, GALNT13, MYCBP2, CDH26, HRNR, NEGR1, AMER1,
PLEKHA8P1, NCOR2, COL5A2, ADCY10, ABCA13, ERCC6L2, OR4A16, ARHGAP42, EGFR, BAG1, DCST1, PTPN23, MYO7B, KIRREL2, HJURP, CCDC33, PSMD2, FRS2, GALNT11, SYTL2, GSTA1, TRPS1, ZNF337, PTCH2, GPR149,
FBP2, CNTRL, KRTAP5-7, AFG3L2, PRSS55, POM121L2, CHD7, CALD1, IBTK, PHF21A, MCTP2, WIPF3, ATP5MGL, ZNF70, ZNF256, SHCBP1, CEACAM5, PTPN14, ITIH4, COL25A1, ANGPTL1, TNKS, TP53, YARS1, CXCR2,
NCOA2, PLD2, TTYH3, SCAF11, WDR81, KIAA1671, SPTAN1, LRIG1, STARD9, LRP6, VSX1, PPP1R13B, SLC35B4, DVL3, MTHFD1, OR2AK2, IAH1, VSTM1, ZNF668, SP100, TSC2, MROH2B, AGL, NEDD4L, SIPA1L3,
OR6C4, CEP120, ZNF318, OTX2, FRMD4B, GOLGA8H, ADAD1, OR4A13P, TMEM167B, DAZAP1, MPI, ANO7, FGF7, HYDIN, FNIP1, MYOM1, OR2F1, HPR, ZNF567, ADAMTS18, SMARCAL1, POR, SEL1L2, MNMIP1, NIBAN1,
RERE, ZMYM4, LANCL3, ZNF44, MUC5B, CER1, SEC14L5, VSIG8, UVRAG, NEK7, CGGBP1, SLC49A3, GOLGA4, INTS3, SVEP1, STAG2, FCRL4, PUM2, NANOG, SCN5A, TMEM156, TECTA, SI, CNGB3, ADCY5,
NEFH, PRSS36, DAB2IP, LAMP3, HSPG2, GPR25, JADE2, VAT1L, KIF21A, CACNA1D, SH3BP4, RAB41, B3GNT2, COL18A1, PCNX2, FBN2, HLA-C, EEF1E1, EHBP1, MYO5B, IFIH1, WFS1, MUC5AC, PDE1B, FAM91A1,
NFASC, ANKRD24, NFIC, NAE1, RFTN2, ASCC2, SLC60A2, PSD3, RIT2, AMPH, HELZ2, WASHC5, PNPLA3, SACK1B, DOCK3, SLC30A6, SLC16A5, NBPF10, FYCO1, TTLL13, CDK20, PCDHGC3, NUP155, SANBR, ADAMTS16,
IGFN1, TTN, GKN1, FIGN, MEGF8, DNAH2, MATN4, RYR2, PRPF8, ERICH6B, OBSCN, KARS1, OR5C1, MRPS5, EME2, KLHL6, SPTA1, ZNF783, SIPA1L2, CELSR2, PREX2, ZNF79, RYR3, CD44, TNFRSF8,
FER1L6, PF4, DIAPH2, TCP11L2, GGA1, SLC34A3, DDX31, LAMB2, TBC1D25, SKIC3, ZFHX3, SHROOM4, MIB2, BTG1, TOP2A, EPS8L3

Gene set: ES5
